Organism: Aspergillus nidulans FGSC A4
Source: Gene Ontology annotations
Aspect: biological process
Evidence codes: IBA biological aspect of ancestor; IEA electronic annotation

Genes annotated directly (4):
- ANIA_02215 (GRAM and VASt domain-containing protein): involved in, IBA
- npc2: involved in, IEA
- ANIA_05868 (sterol homeostasis protein ARV1): involved in, IEA
- ANIA_04983 (acid phosphatase DET1): involved in, IBA

GO term: intracellular sterol transport
The directed movement of sterols within cells.
Identifier: GO:0032366
Parent terms: is a sterol transport; is a intracellular lipid transport
